# growth in exponential phase: absent

Organism: Saccharomyces cerevisiae S288C
Source: Saccharomyces Genome Database phenotype annotations

Growth in liquid culture during the exponential phase.

Genes whose perturbation gives this phenotype (1):
- TAF13 (Taf13p): conditional, classical genetics, elevated temperature (37°C) PMID:10864925
